Organism: Mus musculus
Source: MSigDB 2026.2.Mm, GO biological process

Members (9):
Adk Nt5e Ada Hprt1 Adal Adss1 Ak1 Pgm2 Aprt

Gene set: GOBP_PURINE_NUCLEOSIDE_BIOSYNTHETIC_PROCESS
purine nucleoside biosynthetic process
Exact source: GO:0042451
